Organism: Homo sapiens
Source: Harmonizome dataset GO Molecular Function Annotations 2025
Set type: molecular function
Association: gene-molecular function associations from curated gene annotations
Measurement: association by literature curation

Genes (7):
- ANO9 (anoctamin 9)
- CFTR (CF transmembrane conductance regulator)
- STX1A (syntaxin 1A)
- STX7 (syntaxin 7)
- STX8 (syntaxin 8)
- VAMP8 (vesicle associated membrane protein 8)
- VTI1B (vesicle transport through interaction with t-SNAREs 1B)

Set: chloride channel inhibitor activity
Stops, prevents, or reduces the activity of a chloride channel. (Gene Ontology, GO_0019869)
Link: http://amigo.geneontology.org/amigo/term/GO:0019869
